# central brain anlage in statu nascendi

Organism: Drosophila melanogaster
Source: Alliance of Genome Resources curated wild-type expression

Anlage in statu nascendi of the embryonic central brain in a stage 5 embryo. It will give rise to the central brain anlage.

Genes expressed here (224):
- 18w (18 wheeler): (embryonic stage 6, RNA in situ); (embryonic stage 4, RNA in situ); 1 more
- Alh: (embryonic stage 4, RNA in situ); (embryonic stage 6, RNA in situ); 1 more
- Ama: (embryonic stage 6, RNA in situ); (embryonic stage 4, RNA in situ); 1 more
- Ance: (embryonic stage 6, RNA in situ); (embryonic stage 5, RNA in situ); 1 more
- aos: (embryonic stage 5, RNA in situ); (embryonic stage 6, RNA in situ); 1 more
- apt (apontic): (embryonic stage 5, RNA in situ); (embryonic stage 6, RNA in situ); 1 more
- Asciz: (embryonic stage 6, RNA in situ); (embryonic stage 5, RNA in situ); 1 more
- ASPP: (embryonic stage 5, RNA in situ); (embryonic stage 6, RNA in situ); 1 more
- Atet: (embryonic stage 6, RNA in situ); (embryonic stage 5, RNA in situ); 1 more
- Atg18a: (embryonic stage 6, RNA in situ); (embryonic stage 4, RNA in situ); 1 more
- Awh: (embryonic stage 6, RNA in situ); (embryonic stage 4, RNA in situ); 1 more
- bbg: (embryonic stage 5, RNA in situ); (embryonic stage 4, RNA in situ); 1 more
- Bili: (embryonic stage 5, RNA in situ); (embryonic stage 6, RNA in situ); 1 more
- Blimp-1: (embryonic stage 6, RNA in situ); (embryonic stage 4, RNA in situ); 1 more
- bmm: (embryonic stage 5, RNA in situ); (embryonic stage 4, RNA in situ); 1 more
- bnb: (embryonic stage 5, RNA in situ); (embryonic stage 6, RNA in situ); 1 more
- BNIP3: (embryonic stage 5, RNA in situ); (embryonic stage 6, RNA in situ); 1 more
- bowl: (embryonic stage 4, RNA in situ); (embryonic stage 5, RNA in situ); 1 more
- brat: (embryonic stage 4, RNA in situ); (embryonic stage 5, RNA in situ); 1 more
- brv2: (embryonic stage 4, RNA in situ); (embryonic stage 5, RNA in situ); 1 more
- brwl: (embryonic stage 5, RNA in situ); (embryonic stage 4, RNA in situ); 1 more
- btd: (embryonic stage 6, RNA in situ); (embryonic stage 5, RNA in situ); 1 more
- btn: (embryonic stage 6, RNA in situ); (embryonic stage 4, RNA in situ); 1 more
- bwa: (embryonic stage 5, RNA in situ); (embryonic stage 6, RNA in situ); 1 more
- Cad74A: (embryonic stage 5, RNA in situ); (embryonic stage 6, RNA in situ); 1 more
- Calx: (embryonic stage 6, RNA in situ); (embryonic stage 4, RNA in situ); 1 more
- Cdk7: (embryonic stage 4, RNA in situ); (embryonic stage 6, RNA in situ); 1 more
- CenB1A (Centaurin beta 1A): (embryonic stage 5, RNA in situ); (embryonic stage 6, RNA in situ); 1 more
- CenG1A: (embryonic stage 5, RNA in situ); (embryonic stage 6, RNA in situ); 1 more
- CG10479: (embryonic stage 4, RNA in situ); (embryonic stage 6, RNA in situ); 1 more
- CG10939: (embryonic stage 5, RNA in situ); (embryonic stage 6, RNA in situ); 1 more
- CG10979 (uncharacterized protein): (embryonic stage 6, RNA in situ); (embryonic stage 5, RNA in situ); 1 more
- CG12708: (embryonic stage 6, RNA in situ); (embryonic stage 4, RNA in situ); 1 more
- CG13894: (embryonic stage 5, RNA in situ); (embryonic stage 6, RNA in situ); 1 more
- CG14427: (embryonic stage 4, RNA in situ); (embryonic stage 6, RNA in situ); 1 more
- CG14711: (embryonic stage 4, RNA in situ); (embryonic stage 5, RNA in situ); 1 more
- CG15696: (embryonic stage 4, RNA in situ); (embryonic stage 6, RNA in situ); 1 more
- CG1663 (uncharacterized protein): (embryonic stage 6, RNA in situ); (embryonic stage 4, RNA in situ); 1 more
- CG17724: (embryonic stage 5, RNA in situ); (embryonic stage 6, RNA in situ); 1 more
- CG17786: (embryonic stage 4, RNA in situ); (embryonic stage 6, RNA in situ); 1 more
- CG2915 (uncharacterized protein): (embryonic stage 5, RNA in situ); (embryonic stage 6, RNA in situ); 1 more
- CG30431: (embryonic stage 6, RNA in situ); (embryonic stage 4, RNA in situ); 1 more
- CG3097: (embryonic stage 5, RNA in situ); (embryonic stage 6, RNA in situ); 1 more
- CG32982: (embryonic stage 5, RNA in situ); (embryonic stage 6, RNA in situ); 1 more
- CG3764: (embryonic stage 4, RNA in situ); (embryonic stage 6, RNA in situ); 1 more
- CG42342: (embryonic stage 4, RNA in situ); (embryonic stage 5, RNA in situ); 1 more
- CG43394: (embryonic stage 4, RNA in situ); (embryonic stage 6, RNA in situ); 1 more
- CG5346: (embryonic stage 4, RNA in situ); (embryonic stage 6, RNA in situ); 1 more
- CG5532: (embryonic stage 6, RNA in situ); (embryonic stage 4, RNA in situ); 1 more
- CG7182 (uncharacterized protein): (embryonic stage 4, RNA in situ); (embryonic stage 6, RNA in situ); 1 more
- CG7800: (embryonic stage 6, RNA in situ); (embryonic stage 5, RNA in situ); 1 more
- CG8654: (embryonic stage 4, RNA in situ); (embryonic stage 5, RNA in situ); 1 more
- CG9514: (embryonic stage 5, RNA in situ); (embryonic stage 4, RNA in situ); 1 more
- chn: (embryonic stage 5, RNA in situ); (embryonic stage 4, RNA in situ); 1 more
- chrb: (embryonic stage 6, RNA in situ); (embryonic stage 5, RNA in situ); 1 more
- ci: (embryonic stage 6, RNA in situ); (embryonic stage 4, RNA in situ); 1 more
- comm: (embryonic stage 6, RNA in situ); (embryonic stage 4, RNA in situ); 1 more
- comm2: (embryonic stage 6, RNA in situ); (embryonic stage 5, RNA in situ); 1 more
- Coop (Corepressor of Pangolin): (embryonic stage 6, RNA in situ); (embryonic stage 4, RNA in situ); 1 more
- corto: (embryonic stage 6, RNA in situ); (embryonic stage 4, RNA in situ); 1 more
- CycE: (embryonic stage 6, RNA in situ); (embryonic stage 4, RNA in situ); 1 more
- Cyp6d5: (embryonic stage 5, RNA in situ); (embryonic stage 6, RNA in situ); 1 more
- Cyt-b5: (embryonic stage 4, RNA in situ); (embryonic stage 6, RNA in situ); 1 more
- D: (embryonic stage 4, RNA in situ); (embryonic stage 5, RNA in situ); 1 more
- D2hgdh: (embryonic stage 6, RNA in situ); (embryonic stage 5, RNA in situ); 1 more
- dan: (embryonic stage 4, RNA in situ); (embryonic stage 6, RNA in situ); 1 more
- danr: (embryonic stage 5, RNA in situ); (embryonic stage 4, RNA in situ); 1 more
- DAT: (embryonic stage 6, RNA in situ); (embryonic stage 5, RNA in situ); 1 more
- dbo (diablo): (embryonic stage 5, RNA in situ); (embryonic stage 4, RNA in situ); 1 more
- Delta: (embryonic stage 6, RNA in situ); (embryonic stage 4, RNA in situ); 1 more
- Dll: (embryonic stage 4, RNA in situ); (embryonic stage 6, RNA in situ); 1 more
- dlp (dally-like): (embryonic stage 6, RNA in situ); (embryonic stage 4, RNA in situ); 1 more
- DnaJ-1: (embryonic stage 6, RNA in situ); (embryonic stage 5, RNA in situ); 1 more
- Doc1: (embryonic stage 4, RNA in situ); (embryonic stage 6, RNA in situ); 1 more
- Doc2: (embryonic stage 4, RNA in situ); (embryonic stage 5, RNA in situ); 1 more
- Doc3: (embryonic stage 4, RNA in situ); (embryonic stage 6, RNA in situ); 1 more
- Dr: (embryonic stage 4, RNA in situ); (embryonic stage 6, RNA in situ); 1 more
- drl: (embryonic stage 5, RNA in situ); (embryonic stage 4, RNA in situ); 1 more
- drongo: (embryonic stage 6, RNA in situ); (embryonic stage 4, RNA in situ); 1 more
- Dus2: (embryonic stage 6, RNA in situ); (embryonic stage 4, RNA in situ); 1 more
- E(spl)m5-HLH: (embryonic stage 6, RNA in situ); (embryonic stage 4, RNA in situ); 1 more
- E2f1: (embryonic stage 4, RNA in situ); (embryonic stage 5, RNA in situ); 1 more
- E5: (embryonic stage 6, RNA in situ); (embryonic stage 4, RNA in situ); 1 more
- Ect3: (embryonic stage 5, RNA in situ); (embryonic stage 6, RNA in situ); 1 more
- Egfr: (embryonic stage 4, RNA in situ); (embryonic stage 6, RNA in situ); 1 more
- egr: (embryonic stage 6, RNA in situ); (embryonic stage 5, RNA in situ); 1 more
- Elba1: (embryonic stage 4, RNA in situ); (embryonic stage 5, RNA in situ); 1 more
- Elba2: (embryonic stage 4, RNA in situ); (embryonic stage 6, RNA in situ); 1 more
- EloA: (embryonic stage 5, RNA in situ); (embryonic stage 6, RNA in situ); 1 more
- ems: (embryonic stage 6, RNA in situ); (embryonic stage 4, RNA in situ); 1 more
- erm: (embryonic stage 4, RNA in situ); (embryonic stage 5, RNA in situ); 1 more
- esg: (embryonic stage 6, RNA in situ); (embryonic stage 4, RNA in situ); 1 more
- exex: (embryonic stage 5, RNA in situ); (embryonic stage 6, RNA in situ); 1 more
- eya: (embryonic stage 4, RNA in situ); (embryonic stage 6, RNA in situ); 1 more
- fd102C: (embryonic stage 4, RNA in situ); (embryonic stage 5, RNA in situ); 2 more
- fd19B: (embryonic stage 6, RNA in situ); (embryonic stage 4, RNA in situ); 1 more
- fj: (embryonic stage 6, RNA in situ); (embryonic stage 5, RNA in situ); 1 more
- Gasp: (embryonic stage 4, RNA in situ); (embryonic stage 5, RNA in situ); 1 more
- Gbs-70E: (embryonic stage 5, RNA in situ); (embryonic stage 4, RNA in situ); 1 more
- Gpo1: (embryonic stage 6, RNA in situ); (embryonic stage 5, RNA in situ); 1 more
- grh (grainy head): (embryonic stage 4, RNA in situ); (embryonic stage 6, RNA in situ); 1 more
- grim: (embryonic stage 6, RNA in situ); (embryonic stage 5, RNA in situ); 1 more
- grn: (embryonic stage 4, RNA in situ); (embryonic stage 6, RNA in situ); 1 more
- gsb: (embryonic stage 6, RNA in situ); (embryonic stage 5, RNA in situ); 1 more
- Gsc: (embryonic stage 6, RNA in situ); (embryonic stage 5, RNA in situ); 1 more
- gt: (embryonic stage 6, RNA in situ); (embryonic stage 5, RNA in situ); 1 more
- gukh: (embryonic stage 6, RNA in situ); (embryonic stage 5, RNA in situ); 1 more
- Hacl (2-hydroxyacyl-CoA lyase): (embryonic stage 4, RNA in situ); (embryonic stage 6, RNA in situ); 1 more
- halo (halo): (embryonic stage 4, RNA in situ); (embryonic stage 6, RNA in situ); 1 more
- hb: (embryonic stage 4, RNA in situ); (embryonic stage 6, RNA in situ); 1 more
- hbn: (embryonic stage 6, RNA in situ); (embryonic stage 4, RNA in situ); 1 more
- HGTX (HGTX): (embryonic stage 5, RNA in situ); (embryonic stage 4, RNA in situ); 1 more
- hkb: (embryonic stage 4, RNA in situ); (embryonic stage 6, RNA in situ); 1 more
- Hmx: (embryonic stage 4, RNA in situ); (embryonic stage 6, RNA in situ); 1 more
- Hsp83: (embryonic stage 6, RNA in situ); (embryonic stage 4, RNA in situ); 1 more
- htl: (embryonic stage 6, RNA in situ); (embryonic stage 4, RNA in situ); 1 more
- Ilp4: (embryonic stage 4, RNA in situ); (embryonic stage 6, RNA in situ); 1 more
- ind (intermediate neuroblasts defective): (embryonic stage 5, RNA in situ); (embryonic stage 4, RNA in situ); 1 more
- insc: (embryonic stage 6, RNA in situ); (embryonic stage 4, RNA in situ); 1 more
- Invadolysin: (embryonic stage 6, RNA in situ); (embryonic stage 5, RNA in situ); 1 more
- jing: (embryonic stage 4, RNA in situ); (embryonic stage 5, RNA in situ); 1 more
- kek5: (embryonic stage 6, RNA in situ); (embryonic stage 5, RNA in situ); 1 more
- kel: (embryonic stage 6, RNA in situ); (embryonic stage 4, RNA in situ); 1 more
- knrl: (embryonic stage 4, RNA in situ); (embryonic stage 5, RNA in situ); 1 more
- Kr: (embryonic stage 6, RNA in situ); (embryonic stage 4, RNA in situ); 1 more
- L: (embryonic stage 6, RNA in situ); (embryonic stage 4, RNA in situ); 1 more
- l(1)sc: (embryonic stage 6, RNA in situ); (embryonic stage 5, RNA in situ); 1 more
- Lac: (embryonic stage 4, RNA in situ); (embryonic stage 5, RNA in situ); 1 more
- link: (embryonic stage 6, RNA in situ); (embryonic stage 4, RNA in situ); 1 more
- LManII: (embryonic stage 4, RNA in situ); (embryonic stage 5, RNA in situ); 1 more
- Lmx1a: (embryonic stage 4, RNA in situ); (embryonic stage 5, RNA in situ); 1 more
- lok: (embryonic stage 5, RNA in situ); (embryonic stage 6, RNA in situ); 1 more
- lov: (embryonic stage 4, RNA in situ); (embryonic stage 6, RNA in situ); 1 more
- Lrch: (embryonic stage 5, RNA in situ); (embryonic stage 6, RNA in situ); 1 more
- Lrt: (embryonic stage 4, RNA in situ); (embryonic stage 5, RNA in situ); 1 more
- MESR3: (embryonic stage 5, RNA in situ); (embryonic stage 4, RNA in situ); 1 more
- mfas: (embryonic stage 4, RNA in situ); (embryonic stage 5, RNA in situ); 1 more
- milt: (embryonic stage 5, RNA in situ); (embryonic stage 4, RNA in situ); 1 more
- mira: (embryonic stage 5, RNA in situ); (embryonic stage 6, RNA in situ); 1 more
- Mitf (mitf): (embryonic stage 5, RNA in situ); (embryonic stage 4, RNA in situ); 1 more
- msps: (embryonic stage 5, RNA in situ); (embryonic stage 4, RNA in situ); 1 more
- MsrA: (embryonic stage 5, RNA in situ); (embryonic stage 6, RNA in situ); 1 more
- Mvd: (embryonic stage 5, RNA in situ); (embryonic stage 4, RNA in situ); 1 more
- Myc: (embryonic stage 6, RNA in situ); (embryonic stage 4, RNA in situ); 1 more
- Nak: (embryonic stage 6, RNA in situ); (embryonic stage 5, RNA in situ); 1 more
- Ndae1: (embryonic stage 5, RNA in situ); (embryonic stage 6, RNA in situ); 1 more
- Ndfip (Nedd4 family interacting protein): (embryonic stage 5, RNA in situ); (embryonic stage 6, RNA in situ); 1 more
- Nek2: (embryonic stage 6, RNA in situ); (embryonic stage 4, RNA in situ); 1 more
- Neu2 (Neuroectoderm-expressed 2): (embryonic stage 5, RNA in situ); (embryonic stage 6, RNA in situ); 1 more
- neur: (embryonic stage 5, RNA in situ); (embryonic stage 4, RNA in situ); 1 more
- Nin: (embryonic stage 6, RNA in situ); (embryonic stage 4, RNA in situ); 1 more
- noc: (embryonic stage 6, RNA in situ); (embryonic stage 5, RNA in situ); 1 more
- nod: (embryonic stage 5, RNA in situ); (embryonic stage 4, RNA in situ); 1 more
- nuf (nuclear fallout): (embryonic stage 4, RNA in situ); (embryonic stage 5, RNA in situ); 1 more
- numb: (embryonic stage 4, RNA in situ); (embryonic stage 6, RNA in situ); 1 more
- oc: (embryonic stage 5, RNA in situ); (embryonic stage 6, RNA in situ); 1 more
- Ocho: (embryonic stage 6, RNA in situ); (embryonic stage 4, RNA in situ); 1 more
- odd: (embryonic stage 6, RNA in situ); (embryonic stage 5, RNA in situ); 1 more
- Optix: (embryonic stage 6, RNA in situ); (embryonic stage 5, RNA in situ); 1 more
- p115: (embryonic stage 5, RNA in situ); (embryonic stage 6, RNA in situ); 1 more
- path: (embryonic stage 5, RNA in situ); (embryonic stage 6, RNA in situ); 1 more
- Pcl: (embryonic stage 5, RNA in situ); (embryonic stage 6, RNA in situ); 1 more
- pcs: (embryonic stage 6, RNA in situ); (embryonic stage 5, RNA in situ); 1 more
- pdm2: (embryonic stage 5, RNA in situ); (embryonic stage 6, RNA in situ); 1 more
- Pfrx: (embryonic stage 4, RNA in situ); (embryonic stage 6, RNA in situ); 1 more
- phyl (phyllopod): (embryonic stage 6, RNA in situ); (embryonic stage 5, RNA in situ); 1 more
- pnt: (embryonic stage 4, RNA in situ); (embryonic stage 5, RNA in situ); 1 more
- Ppa: (embryonic stage 5, RNA in situ); (embryonic stage 4, RNA in situ); 1 more
- pros: (embryonic stage 4, RNA in situ); (embryonic stage 5, RNA in situ); 1 more
- Ptr: (embryonic stage 5, RNA in situ); (embryonic stage 6, RNA in situ); 1 more
- Pvf3: (embryonic stage 6, RNA in situ); (embryonic stage 5, RNA in situ); 1 more
- pxb: (embryonic stage 6, RNA in situ); (embryonic stage 4, RNA in situ); 1 more
- Rac2: (embryonic stage 4, RNA in situ); (embryonic stage 5, RNA in situ); 1 more
- rad50: (embryonic stage 5, RNA in situ); (embryonic stage 6, RNA in situ); 1 more
- RalGPS: (embryonic stage 5, RNA in situ); (embryonic stage 6, RNA in situ); 1 more
- rau: (embryonic stage 5, RNA in situ); (embryonic stage 4, RNA in situ); 1 more
- rdx: (embryonic stage 5, RNA in situ); (embryonic stage 6, RNA in situ); 1 more
- retn: (embryonic stage 6, RNA in situ); (embryonic stage 5, RNA in situ); 1 more
- rho: (embryonic stage 4, RNA in situ); (embryonic stage 5, RNA in situ); 1 more
- RhoGEF3: (embryonic stage 4, RNA in situ); (embryonic stage 5, RNA in situ); 1 more
- rst: (embryonic stage 5, RNA in situ); (embryonic stage 6, RNA in situ); 1 more
- run: (embryonic stage 6, RNA in situ); (embryonic stage 4, RNA in situ); 1 more
- Rx: (embryonic stage 4, RNA in situ); (embryonic stage 6, RNA in situ); 1 more
- S: (embryonic stage 4, RNA in situ); (embryonic stage 5, RNA in situ); 1 more
- sala: (embryonic stage 5, RNA in situ); (embryonic stage 6, RNA in situ); 1 more
- salm (spalt major): (embryonic stage 6, RNA in situ); (embryonic stage 5, RNA in situ); 1 more
- scw: (embryonic stage 6, RNA in situ); (embryonic stage 5, RNA in situ); 1 more
- Sec22: (embryonic stage 4, RNA in situ); (embryonic stage 6, RNA in situ); 1 more
- Sec61beta: (embryonic stage 6, RNA in situ); (embryonic stage 4, RNA in situ); 1 more
- seq: (embryonic stage 4, RNA in situ); (embryonic stage 6, RNA in situ); 1 more
- shg: (embryonic stage 6, RNA in situ); (embryonic stage 5, RNA in situ); 1 more
- shn: (embryonic stage 4, RNA in situ); (embryonic stage 6, RNA in situ); 1 more
- Shrm: (embryonic stage 5, RNA in situ); (embryonic stage 4, RNA in situ); 1 more
- Sirt4: (embryonic stage 4, RNA in situ); (embryonic stage 6, RNA in situ); 1 more
- Six4: (embryonic stage 6, RNA in situ); (embryonic stage 5, RNA in situ); 1 more
- siz: (embryonic stage 6, RNA in situ); (embryonic stage 5, RNA in situ); 1 more
- sktl: (embryonic stage 6, RNA in situ); (embryonic stage 5, RNA in situ); 1 more
- Slimp: (embryonic stage 5, RNA in situ); (embryonic stage 6, RNA in situ); 1 more
- slp1: (embryonic stage 5, RNA in situ); (embryonic stage 4, RNA in situ); 1 more
- slp2: (embryonic stage 4, RNA in situ); (embryonic stage 6, RNA in situ); 1 more
- smo: (embryonic stage 6, RNA in situ); (embryonic stage 5, RNA in situ); 1 more
- SoxN: (embryonic stage 6, RNA in situ); (embryonic stage 4, RNA in situ); 1 more
- Su(H): (embryonic stage 6, RNA in situ); (embryonic stage 5, RNA in situ); 1 more
- Svil (Supervillin): (embryonic stage 5, RNA in situ); (embryonic stage 6, RNA in situ); 1 more
- tap: (embryonic stage 4, RNA in situ); (embryonic stage 6, RNA in situ); 1 more
- TfIIFalpha: (embryonic stage 5, RNA in situ); (embryonic stage 4, RNA in situ); 1 more
- Thor: (embryonic stage 6, RNA in situ); (embryonic stage 5, RNA in situ); 1 more
- tkv: (embryonic stage 6, RNA in situ); (embryonic stage 4, RNA in situ); 1 more
- tll: (embryonic stage 4, RNA in situ); (embryonic stage 5, RNA in situ); 1 more
- tmod: (embryonic stage 4, RNA in situ); (embryonic stage 5, RNA in situ); 1 more
- toc: (embryonic stage 6, RNA in situ); (embryonic stage 4, RNA in situ); 1 more
- Toll-6: (embryonic stage 4, RNA in situ); (embryonic stage 5, RNA in situ); 1 more
- toy: (embryonic stage 6, RNA in situ); (embryonic stage 5, RNA in situ); 1 more
- Tre1 (Trapped in endoderm 1): (embryonic stage 4, RNA in situ); (embryonic stage 5, RNA in situ); 1 more
- Trim9: (embryonic stage 4, RNA in situ); (embryonic stage 5, RNA in situ); 1 more
- Tsp (Thrombospondin): (embryonic stage 5, RNA in situ); (embryonic stage 6, RNA in situ); 1 more
- Ttd14 (TRPL translocation defect 14): (embryonic stage 6, RNA in situ); (embryonic stage 5, RNA in situ); 1 more
- vls: (embryonic stage 5, RNA in situ); (embryonic stage 6, RNA in situ); 1 more
- vnd: (embryonic stage 6, RNA in situ); (embryonic stage 5, RNA in situ); 1 more
- wg: (embryonic stage 6, RNA in situ); (embryonic stage 4, RNA in situ); 1 more
- yellow-e3: (embryonic stage 5, RNA in situ); (embryonic stage 4, RNA in situ); 1 more
- zen: (embryonic stage 5, RNA in situ); (embryonic stage 6, RNA in situ); 1 more
- zfh2: (embryonic stage 5, RNA in situ); (embryonic stage 6, RNA in situ); 1 more
- ZnT63C: (embryonic stage 6, RNA in situ); (embryonic stage 5, RNA in situ); 1 more

Identifier: FBbt:00005415
Synonyms: Asn CenBr
Parent terms: is a multicellular structure; part of stage 5 embryo; part of anterior ectoderm anlage
